Organism: Macaca mulatta
Source: Gene Ontology annotations
Aspect: molecular function
Evidence codes: IEA electronic annotation

Genes annotated directly (3):
- PDZD8 (PDZ domain containing 8): enables, IEA
- VAPA (VAMP associated protein A): enables, IEA
- ZFYVE27 (zinc finger FYVE-type containing 27): enables, IEA

GO term: endoplasmic reticulum-endosome tether activity
The binding activity of a molecule that brings together an endosome membrane and an ER membrane either via membrane lipid binding or by interacting with an endosome protein, to establish and facilitate organelle exchange.
Identifier: GO:0170016
Parent terms: is a endoplasmic reticulum-organelle membrane tether activity
